# Kinome_3414

Organism: Homo sapiens
Source: DSigDB
Evidence: kinase inhibitor profiling, Roche panel

Targets (3):
- RET (ret proto-oncogene): Ki 7.94328 nM
- KDR (kinase insert domain receptor): Ki 1.0 nM
- PDGFRB (platelet derived growth factor receptor beta): Ki 10.0 nM
